Transcription factor: ZNF624 (zinc finger protein 624)
Species: Homo sapiens
Database: ChEA3, Enrichr query co-occurrence library
Content: the 300 genes that most often appear with the factor in gene lists submitted for enrichment analysis

Co-occurring genes (297):
NCOA3, EGR1, HHAT, CTDSP2, SERPINB8, ARHGAP42, SENP7, LCOR, CYP21A2, TET2, PIK3R1, PCDHB16, EFNA2, BHLHE40, ZFYVE16, COLEC11, PIGU, CCNG2, KLF7, PRNP, ZNF608, PDPK1, DLEC1, DDR2, SMIM29,
PXDN, HECA, AURKB, DENND1B, ZNF184, NRIP1, LRIG1, KBTBD7, KATNAL1, HOOK2, ZNF112, JAK2, ERRFI1, PROS1, ZEB2, DDIT4, ZNF292, ZNF25, ETS1, ZBTB41, CENPE, MEGF9, EFNB2, TMEM170B, FER,
ARRDC4, HOOK3, ATP7A, IL6ST, TP53INP1, HOOK1, CHD6, GSTA4, FOS, ITM2C, TXNIP, TRAF3, ULK2, SACS, ZBED8, CADPS2, KLHL24, EDEM3, RNASEL, ZFP30, ZNF260, ZFP14, RHOB, ID2, SLC26A2,
ZNF518A, KRCC1, TRPS1, PHLDA1, JUN, DPYSL2, MEIS1, YPEL2, CYP1B1, ZNF91, KLF12, BACH2, ABCA1, PDE4B, AKAP13, CPEB4, SLFN5, FNDC3A, N4BP2, ZC3H12C, PIK3CA, POLR1G, PKN1, ZFHX3, SRGAP1,
ARRDC3, ZNF569, CREBRF, ZNF148, BTG2, RGS2, LEF1, ZFP37, VPS13C, DOCK11, PIK3C2B, PRKACB, ID3, PLEKHG1, HCFC2, ZNF287, CXCR4, BAZ2B, THBS1, NEDD4, ARID5B, PGF, LIFR, NFIA, CXCL10,
GNPDA1, TOGARAM1, ARB2A, FEM1C, ZNF107, MAP4K4, ZC3H6, AKAP9, CMTR2, RHOU, POPDC1, MAP3K1, EEIG2, DHX8, NRG1, REV3L, PRDM1, CITED2, TNFAIP3, SETBP1, ZNF615, FBXL3, PPIP5K2, FAT4, HELZ,
PCDH9, ATP13A3, TCF7L2, JAG1, SEMA3C, TENT5A, NDRG1, TTC3, PCMTD2, SPRY2, KNL1, BBS7, KLHL9, TMEM106B, NEK1, TSC22D3, ZNF331, ZNF420, HINT3, PPP1R15A, MEIS2, SKAP2, FGFR1, OSER1, NIPBL,
DNAJB4, NIPSNAP3A, MLF2, SGK1, INTS2, AKAP6, PRICKLE1, ZNF92, MAP1B, ELK3, ITPR1, EPS8, TCF12, CLASP2, CDK17, ROCK2, PTCH1, PLK2, PIBF1, CELSR1, H1-0, SMCHD1, ZNF180, STK17A, MAN1A1,
ANKRD44, ZNF436, INSIG1, XRN1, ATAD2B, MEF2C, ENC1, CEBPD, ATOSA, SEMA5A, BBS10, IKZF2, ANTXR2, DDX60, ATRX, JMY, VCAN, MYC, MORC3, METAP2, SECISBP2L, AKT3, DUSP10, POLR1B, SNX16,
MIGA1, EFCAB7, KLF3, PSD3, ZNF711, KLF6, NR4A2, SGMS2, MELTF, CREB5, SASH1, RTN1, DAAM1, HBP1, HIF1A, IFT88, MBNL2, ACAP2, CEMIP2, TP53INP2, POT1, ZNF248, NR3C1, ARL4C, BBS12,
DPY19L4, CDK6, TRANK1, EEA1, MED23, NFKBIA, RICTOR, GRAMD1C, KIFAP3, ASPM, CEP170, ID1, GASK1B, PDE4D, BBX, GATD3, ZNF197, CEP295, ITPRID2, MAFB, PRKCSH, TRIM2, ANKRD50, PTBP2, MANEA,
BBS2, CCPG1, SERINC1, NF1, KAT2B, RNF125, ZNF12, C5, ZNF441, CCN2, EPHA4, ATP9A, NFKB1, SLC7A11, ZC2HC1A, CTSK, LPAR1, NUCB2, LZTFL1, RHOBTB1, SOX4, SLC4A7
